# Cervical dystonia

Organism: Homo sapiens
Source: Enrichr library Rare Diseases GeneRIF Gene Lists
Set type: genes associated with a disease
Resource: https://www.ncbi.nlm.nih.gov/gene/about-generif

Genes (36):
- ANO3 (anoctamin 3)
- APOE (apolipoprotein E)
- ATM (ATM serine/threonine kinase)
- ATP1A3 (ATPase Na+/K+ transporting subunit alpha 3)
- ATXN7 (ataxin 7)
- BDNF (brain derived neurotrophic factor)
- CACNA1A (calcium voltage-gated channel subunit alpha1 A)
- CIZ1 (CDKN1A interacting zinc finger protein 1)
- COL6A2 (collagen type VI alpha 2 chain)
- COL6A3 (collagen type VI alpha 3 chain)
- COX20 (cytochrome c oxidase assembly factor COX20)
- CTNNB1 (catenin beta 1)
- DNM2 (dynamin 2)
- DRD5 (dopamine receptor D5)
- DYT7 (dystonia 7, torsion (autosomal dominant))
- EIF2S1 (eukaryotic translation initiation factor 2 subunit alpha)
- GCH1 (GTP cyclohydrolase 1)
- GNAL (G protein subunit alpha L)
- HLA-DQA1 (major histocompatibility complex, class II, DQ alpha 1)
- HLA-DQB1 (major histocompatibility complex, class II, DQ beta 1)
- HLA-DRB1 (major histocompatibility complex, class II, DR beta 1)
- KCTD17 (potassium channel tetramerization domain containing 17)
- KIF1C (kinesin family member 1C)
- KMT2B (lysine methyltransferase 2B)
- NALCN (sodium leak channel, non-selective)
- NEUROG1 (neurogenin 1)
- OPA1 (OPA1 mitochondrial dynamin like GTPase)
- PRRT2 (proline rich transmembrane protein 2)
- SGCE (sarcoglycan epsilon)
- SPG7 (SPG7 matrix AAA peptidase subunit, paraplegin)
- TBP (TATA-box binding protein)
- TGM6 (transglutaminase 6)
- THAP1 (THAP domain containing 1)
- TOR1A (torsin family 1 member A)
- TUBB3 (tubulin beta 3 class III)
- TUBB4A (tubulin beta 4A class IVa)
